Organism: Homo sapiens
Source: Probes & Drugs

Targets (4):
- TMEM97 (transmembrane protein 97): biochemical pActivity 6.23
- SIGMAR1 (sigma receptor chaperone 1): biochemical pActivity 5.56
- CFTR (CF transmembrane conductance regulator): biochemical pActivity 5.41; cellular pActivity 6.0
- GABRA1 (gamma-aminobutyric acid type A receptor subunit alpha1): biochemical pActivity 6.66

Compound: A-1596584
